Organism: Homo sapiens
Source: Human Phenotype Ontology gene annotations

Genes with this phenotype in their diseases (1):
- HLA-DPB1 (major histocompatibility complex, class II, DP beta 1): Chronic beryllium disease (ORPHA:133, frequent)

Phenotype: Reticulonodular pattern on pulmonary HRCT
Co-occurrence of reticular and micronodular patterns on pulmonary high-resolution computed tomography.
Identifier: HP:0025393
Parent terms: is a Pulmonary interstitial high-resolution computed tomography abnormality
